# TG6-129

Organism: Homo sapiens
Source: Probes & Drugs

Targets (10):
- ALDH1A1 (aldehyde dehydrogenase 1 family member A1): biochemical pActivity 4.4
- ERVW-1 (endogenous retrovirus group W member 1, envelope): biochemical pActivity 4.74
- M1AAP: biochemical pActivity 4.12
- MAPT (microtubule associated protein tau): biochemical pActivity 4.7
- NPSR1 (neuropeptide S receptor 1): biochemical pActivity 5.0
- PTGDR (prostaglandin D2 receptor): antagonist; biochemical pActivity 4.84
- PTGER2 (prostaglandin E receptor 2): antagonist; biochemical pActivity 8.06; cellular pActivity 5.8
- PTGER4 (prostaglandin E receptor 4): antagonist; biochemical pActivity 5.41
- PTGIR (prostaglandin I2 receptor): antagonist; biochemical pActivity 6.7
- TGR: biochemical pActivity 4.3
